# (R)-HIBO

Organism: Homo sapiens
Source: Probes & Drugs

Targets (4):
- GRIA1 (glutamate ionotropic receptor AMPA type subunit 1): biochemical pActivity 5.82
- GRIA2 (glutamate ionotropic receptor AMPA type subunit 2): biochemical pActivity 5.82
- GRIA3 (glutamate ionotropic receptor AMPA type subunit 3): biochemical pActivity 5.82
- GRIA4 (glutamate ionotropic receptor AMPA type subunit 4): biochemical pActivity 5.82
